# hypogonadotropic hypogonadism 10 with or without anosmia

Organism: Homo sapiens
Source: GenCC gene-disease validity submissions

Genes (1):
- TAC3 (tachykinin precursor 3): strong (autosomal recessive, Ambry Genetics); strong (autosomal recessive, Labcorp Genetics (formerly Invitae)) PMID:250558 PMID:282832; strong (autosomal recessive, PanelApp Australia) PMID:19079066 PMID:20332248; strong (autosomal recessive, G2P) PMID:19079066

Identifier: MONDO:0013912
